# cocaine use

Organism: Homo sapiens
Source: DisGeNET, all sources
Class: Mental or Behavioral Dysfunction

Score 0.3 or more (11):
CLOCK, ADRA1A, HSPA4, CHRNB3, CYP11A1, DNMT3A, GRIK1, SCN1A, TFAP2C, CHRNA6, STARD3

Score below 0.1, mostly text-mined (56):
CRH, LEP, MAOA, SLC6A3, SYT1, SIGMAR1, ADRA2A, AGRP, BCHE, BDNF, BMP1, TSPO, CAMK2A, CDK5, CREB1, DBH, FAAH, GCG, GLP1R, NR3C1, GRM2, HCRT, HTR5A, KCNQ1, MSN,
OPRD1, OPRK1, PAM, PENK, PRCP, PRL, SELE, SLC1A2, SLC6A4, SLC22A3, SRF, TGFA, ARTN, ADIPOQ, HDAC5, PDE10A, NTNG1, PLA2G15, LRIT1, PGPEP1, FLVCR2, ACSS2, MANEA, SHCBP1, EHMT1,
ACCS, TPH2, DDIAS, KCTD20, MIR212, ZGLP1

UMLS: C3496069
